Organism: Homo sapiens
Source: ChEA3 tissue library, ovary
Content: genes co-expressed with the factor in samples of this tissue

Co-expressed genes (300):
ARL6IP1P2, HLFP1, SIGLEC30P, TAAR3P, OR2T11, RPL32P35, RP11-618I10.4, RP11-790I12.6, MAPK6P2, RP11-618N24.1, FRG2LP, RP11-38O14.5, AC019178.2, IFIT6P, RP11-571M6.15, CFL1P5, UGT1A12P, SETP6, FGGY, IL3, RP11-151H2.3, AC013429.5, RP11-697H10.1, MTND5P2, RP11-545G3.2,
RP11-35N6.6, RP11-680L20.1, TUBB8P6, RPL17P17, SMYD1, FCN3, METTL15P1, RP11-476C8.2, AC018463.4, RP11-472I20.6, CTA-246H3.8, ZNF596, CIROZ, FAM90A11, G6PC2, AC016582.2, MRPL57P8, ACOD1, RBM22P13, CTC-359D24.3, RPL7P35, CH17-53B9.2, U47924.6, COX20, TEX29,
KRT18P9, RP11-488C13.1, CPHL1P, EIF5AP4, RP11-429A20.2, FAM227B, RP11-404G16.2, ST13P2, PRR18, PHB1P2, GJB7, BOLL, ERICH5, PLA2G4B, PHB1P7, RPL5P5, ADAM3A, RP11-10A2.1, RP11-325E5.4, NHP2P1, KRT18P15, AC009967.3, HMGN1P14, CLVS1, ZNF583,
RP11-346C16.1, CECR2, APOC4, FYTTD1P1, TBC1D13, AC005477.1, GPR52, IVL, GPR37, SKP1P1, PKD1L2, NEK2P4, UBE2D3P1, SAR1AP1, FOXI2, MTND4P16, GLT1D1, LRRC63, LRRC46, BIVM-ERCC5, C3orf22, RP5-1000K24.2, LRRFIP1P1, RP11-324H7.1, RPS4XP8,
RP11-345P4.6, OR6J1, TUBG2, TPT1P5, TNPO1P1, NEUROD6, GEMIN2, UBXN8, SLC35D4, RPSAP21, KLHL7, SLCO1B7, RP11-1221G12.2, MYL6BP1, MAPK6P4, GSC, LDHAL6A, MTATP8P1, AGGF1P1, DUSP7, ILDR2, CTD-2104P17.1, SLC41A2, PLD5, AC004953.1,
DNAAF4, NME2P1, BOLA2P2, KRT18P36, AMDHD1, FLJ42102, CARD14, CAPN3, MT1B, DCAF8L1, AKAP7, RPL7AP34, MTFR2, DRD1, HSCB, TMEM220, SRARP, THEM4, AC062016.3, ENOX1, CEP19, LDHAP5, RP11-114M5.1, C1GALT1, FTOP1,
NAT2, ANKRD7, MS4A4E, MTND4P26, AC073551.1, FAM174B, PA2G4P1, SLC17A2, VSIG1, CACNA2D4, GOLGA6L5P, GS1-21A4.2, STAT4, PHACTR2P1, CCND2P1, ENOSF1, ABCG5, CKMT2, RP1-164F3.8, RNF223, HLA-DRB7, USP17L10, VEZF1P1, GOT2P3, RP11-810P12.1,
SAA4, CTC-451P13.1, FBP1, ITIH2, GLULP3, ADAMTS7P4, COX6B1P3, MTCO3P13, CNN2P1, TMEM161B, PCYOX1L, DMGDH, FRG1JP, UROC1, XXBAC-BPG116M5.17, RP11-318A15.7, NABP1, CSRNP3, RP11-110J1.2, RP1-152L7.5, PRPF18, GOT2P2, TXNDC15, ZFAT, RP11-532F6.2,
MINAR2, CTD-2623N2.3, RP11-320L11.2, GADD45G, AC002069.5, AKR1C4, CRIP3, PRR34, NCAPGP1, FETUB, VPS26B, YWHAQP5, TRGC1, TUBE1, RCBTB2, SUPT7L, GOLGA8S, ATP6V0A1, FAM47E-STBD1, EIF2S2P2, RPL21P122, DNAJC30, FAM20A, AC004386.4, ADM2,
ZNF2, HAO2, RP11-423H2.1, ENO1P4, ATE1OSP, SCML1, CPB2, HABP2, ZNF646, SIRT5, AGXT2, RP5-1063M23.3, QTRT2, RPTN, COX6B1P4, UBE4A, C2orf72, LAG3, GRM8, SLC60A2P1, ABHD14A-ACY1, MIXL1, CMTR1, AKAP1, RP3-472M2.2,
THOC3, SAXO6, HSD17B13, DIPK2B, PIPOX, GRAMD4P8, NFX1, RP11-58E21.1, DYNLT2B, RASA4DP, OXNAD1, RP11-308D16.2, POP5, RPL18P10, EHBP1, DLGAP2, GOT2, AAMDC, FCRL5, HBD, TSC1, APOM, WNT2, GLUD2, SPINK9,
CFL1P3, RP11-460N20.7, NEIL1, APOBEC2, SETMAR, CD48, SLC28A3, SLC26A8, TRIM6, AC073055.2, LONRF3, TRBV12-4, OPA3, SLC16A2, RTKN2, RP3-370M22.8, RAB6D, DPYS, TARS2, CSN3, APOC1P1, ACSM5, RP11-315D16.2, RNF115, TEX101

Transcription factor: GRHL3 (grainyhead like transcription factor 3)
